GO term: positive regulation of aspartic-type peptidase activity
Species: Rattus norvegicus
Database: Gene Ontology annotations
Description: Any process that activates or increases the frequency, rate or extent of aspartic-type peptidase activity.
Identifier: GO:1905247
Synonyms: up regulation of aspartic-type peptidase activity; up-regulation of aspartic-type peptidase activity; upregulation of aspartic-type peptidase activity
Parent terms: is a positive regulation of peptidase activity
Aspect: biological process
Evidence codes: ISS sequence or structural similarity

Genes annotated directly (1):
- Grn (granulin precursor): involved in, ISS
